Organism: Rattus norvegicus
Source: Gene Ontology annotations
Aspect: biological process
Evidence codes: IDA direct assay; IEA electronic annotation; IMP mutant phenotype; TAS traceable author statement

Genes annotated directly (3):
- Crhr2 (corticotropin releasing hormone receptor 2): involved in, IMP PMID:17194738
- Ddc (dopa decarboxylase): involved in, TAS PMID:12047348
- Th (tyrosine hydroxylase): involved in, IDA PMID:20025246; IEA

Further genes annotated to more specific terms (18):
Agtr1a Agtr2 Atp7a Cyp2d4 Dao Dbh Epas1 Gata3 Gch1 Gpr37 Hand2 Insm1 Kl Nr4a2 Pnmt Slc6a3 Snca Tgfb2

GO term: catecholamine biosynthetic process
The chemical reactions and pathways resulting in the formation of any of a group of physiologically important biogenic amines that possess a catechol (3,4-dihydroxyphenyl) nucleus and are derivatives of 3,4-dihydroxyphenylethylamine.
Identifier: GO:0042423
Synonyms: catecholamine anabolism; catecholamine biosynthesis; catecholamine formation; catecholamine synthesis
Parent terms: is a catecholamine metabolic process; is a catechol-containing compound biosynthetic process; is a biogenic amine biosynthetic process
Child terms with annotated genes: dopamine biosynthetic process (12); epinephrine biosynthetic process (2); norepinephrine biosynthetic process (8)
